Organism: Homo sapiens
Source: MSigDB 2026.2.Hs, GO biological process

Members (91):
AHI1, ARL13A, ARL13B, ARL3, ARL6, ARRB1, ARRB2, ASAP1, ATP6V1D, B9D1, B9D2, BBIP1, BBS1, BBS4, BBS9, BLOC1S6, CC2D2A, CC2D2B, CCDC39, CCDC40, CCDC66, CCDC88A, CEP290, CEP78, CFAP58,
CROCC, CSNK1D, DNAAF11, DNAH11, DRC4, DZIP1, EFCAB7, EHD1, ENTR1, EXOC4, EXOC7, FAM149B1, FSIP2, GDI2, GGA1, GPR45, GRK2, GSK3B, IFT122, IFT140, IFT20, IFT27, IFT56, INVS, IQCB1,
KIF3A, LZTFL1, MAPK15, MICALL1, MKS1, NPHP1, NPHP4, ODAD4, PCARE, PDE6D, RAB11A, RAB11FIP3, RAB29, RAB8A, RABEP1, ROPN1, ROPN1B, RPGR, RPGRIP1L, SNX10, SPATA7, TCTN1, TCTN2, TCTN3, TMEM107,
TMEM17, TMEM216, TMEM231, TMEM237, TMEM67, TRIP11, TTC21A, TTC21B, TUB, TULP1, TULP2, TULP3, WDR19, WDR35, ZDHHC3, ZNF423

Set: GOBP_PROTEIN_LOCALIZATION_TO_CILIUM
protein localization to cilium
Exact source: GO:0061512
